Set: MP:0003866 abnormal defecation
Species: Mus musculus
Database: Enrichr library MGI Mammalian Phenotype 2017
Set type: genes associated with a phenotype

Genes (11):
- Aebp2 (AE binding protein 2)
- Cdh23 (cadherin related 23 (otocadherin))
- Cisd2 (CDGSH iron sulfur domain 2)
- Dll1 (delta like canonical Notch ligand 1)
- Espn (espin)
- Ffar2 (free fatty acid receptor 2)
- Ncoa3 (nuclear receptor coactivator 3)
- Oxt (oxytocin)
- Ret (ret proto-oncogene)
- Thra (thyroid hormone receptor alpha)
- Wfs1 (wolframin ER transmembrane glycoprotein)
